Bis(2-ethylhexyl)hexanedioate
Homo sapiens, Probes & Drugs

Targets (4):
- ATM (ATM serine/threonine kinase): biochemical pActivity 4.6
- CYP3A4 (cytochrome P450 family 3 subfamily A member 4): biochemical pActivity 4.7
- TDP1 (tyrosyl-DNA phosphodiesterase 1): biochemical pActivity 4.7
- TSHR (thyroid stimulating hormone receptor): biochemical pActivity 7.1
